Gene set: LINC02227
Species: Homo sapiens
Database: Enrichr library lncHUB lncRNA Co-Expression
Set type: genes whose expression correlates most with the named gene across public RNA-seq samples
Resource: https://amp.pharm.mssm.edu/lnchub/

Genes (100):
MCMDC2, MED25, CYLC2, CWF19L2, E2F5, PPDPF, OR4K2, OR6S1, RBMX2, RPS15, TAAR5, SLC35G5, TMEM225, GATA4, BICRA, BCL2L2-PABPN1, OR9Q1, OST4, ZNF580, RPL38, SF3A2, OR2B3, GOLGA6C, BBLN, F8A2,
SLC35G4, PHLDA2, MED19, SLC35G3, RPS10, CCDC73, NDUFA3, PROP1, GNG5, TSLIG1, CYSTM1, PPIA, MXD3, F8A1, F8A3, GSTT4, SNRPD1, CYBA, METTL26, TOMM20L, MCU, RPS7, TMEM69, ZBTB7A, CDC42EP1,
GNL3L, TAF3, RBIS, ZCRB1, AGBL5, VDAC2, SLC19A4P, PRELID1, FBRSL1, DCLRE1C, SREK1IP1, CEBPB, ZIM3, OR5W2, DUSP18, RPL28, ZNF628, RP9, FBXO48, CTU1, SNRPG, CHRAC1, TMEM238, ATP5MF, ZNF865,
TRNP1, C22orf15, DCP1A, C1D, CDC42EP5, CCDC175, RPS29, TMEM160, OR10W1, TAF5, FBXO33, ATP5MK, PHYKPL, BRD4, ZFPM1, PRR7, PHF14, RPL39, LIPT2, CCDC192, RBM26, CHCHD10, GATA6, UXT, RPS27A
